# Hepatitis A

Organism: Homo sapiens
Source: Harmonizome dataset HuGE Navigator Gene-Phenotype Associations
Set type: phenotype
Association: gene-phenotype associations by automated GWAS curation
Measurement: genetic association by text-mining

A viral infectious disease that results_in inflammation located_in liver, has_material_basis_in Hepatitis A virus, which is transmitted_by ingestion of contaminated food or water, or transmitted_by direct contact with an infected person. The infection has_symptom fever, has_symptom fatigue, has_symptom loss of appetite, has_symptom nausea, has_symptom vomiting, has_symptom abdominal pain, has_symptom clay-colored bowel movements, has_symptom joint pain, and has_symptom jaundice. (Human Disease Ontology, DOID_12549)

Genes (12):
HLA-DRB1, HLA-B, TGFB1, XRCC1, HLA-A, CYP1A1, HAVCR1, ABCB1, PON1, HLA-DQB1, HAVCR2, HLA-C
